CALM2 (Homo sapiens): relations recorded in MSigDB transcription factor motif sets

CALM2 has its expression controlled by ATF2; CREB1; E2F1; E4F1; ELF2; ESRRA; ETS1; ETS2; FOXF2; FOXN1; FOXO4; GATA1; GTF2A1; GTF2A2; LEF1; LMO2; MAX; MYC; NF1; NFIL3; NHLH1; PAX2; PCBP1; REPIN1; SP1.
CALM2 has its expression controlled by SPZ1; TCF3; ZEB1.